# COMPOUND 4E [PMID: 35546685]

Organism: Homo sapiens
Source: DGIdb

Targets (4):
- MAPK12 (mitogen-activated protein kinase 12): inhibitor; GuideToPharmacology
- MAPK14 (mitogen-activated protein kinase 14): inhibitor; GuideToPharmacology
- MAPK11 (mitogen-activated protein kinase 11): inhibitor; GuideToPharmacology
- MAPK13 (mitogen-activated protein kinase 13): inhibitor; GuideToPharmacology
